Gene set: excitatory synapse assembly
Species: Homo sapiens
Database: Harmonizome dataset GO Biological Process Annotations 2025
Link: http://amigo.geneontology.org/amigo/term/GO:1904861
Set type: biological process
Association: gene-biological process associations from curated gene annotations
Measurement: association by literature curation

Genes (12):
CLSTN3, GRID2, LRRC4, NLGN1, PLXNB2, PTEN, RELN, SHANK3, SRGAP2, SRGAP2C, WNT5A, WNT7A
